Gene set: HP_POLYCYSTIC_LIVER_DISEASE
Species: Homo sapiens
Database: MSigDB 2026.2.Hs, Human Phenotype Ontology
Description: Polycystic liver disease
Exact source: HP:0006557

Members (13):
ALG5 ALG8 ALG9 BICC1 DNAJB11 GANAB IFT140 LRP5 NEK8 PKD1 PKD2 PRKCSH SEC63
